# ssc

Organism: Homo sapiens
Source: Harmonizome dataset GeneRIF Biological Term Annotations
Set type: biological term
Association: gene-biological term associations from literature-supported statements describing functions of genes
Measurement: association by literature curation

Genes (105):
CD69, RETN, SEMA4D, ABL1, ADIPOQ, STAT4, CTLA4, CD226, SPP1, MET, TGFB1, FCGR3A, NGF, EDNRA, HSP90AB1, CD244, FBN1, LOX, CTSB, CXCL16, TIMP1, CD58, HLA-G, MMP2, IL1A,
GSTZ1, FOXE3, FLI1, ITGAX, CASP3, CENPA, SIGLEC1, PPARG, CDK6, POLR3A, IL1R2, CCL21, IGF1, IL4, MMP14, SLC6A4, SMAD2, S100A9, CSK, MUC5B, SOD3, EXOSC10, SELP, FAM167A, HAX1,
ACVR1B, TERT, FAS, CXCL9, CXCR3, PIK3C2B, NPPB, CD22, SPAG9, MUC1, FOSL2, MMP12, KIAA0319L, HGF, BDNF, TOP1, POLR3D, CCR6, NTF3, PTPN22, SMAD3, SP1, PDGFRA, CXCL10, AIF1,
IRAK1, MIF, CXCR6, NDN, CCL2, CD70, CCN2, TGFBR1, IL23R, IL10, EDN1, BLK, PRKCD, NLRP1, IL4R, IL12RB2, SFTPD, IL13RA2, ICOS, CD163, MMP9, SMAD1, CXCL12, ITGAM, IL13,
ACE, TBX21, CD109, HLA-DRB1, FCGR2A
